Relations of Homo sapiens GPR149 in curated interaction databases, through Pathway Commons

GPR149 interacts with EGFR (BioGRID) [PMID 28065597].